Organism: Schizosaccharomyces pombe
Source: Gene Ontology annotations
Aspect: molecular function
Evidence codes: IBA biological aspect of ancestor; IDA direct assay

Genes annotated directly (4):
- fbh1: enables, IDA PMID:25165823; IDA PMID:9228070
- mcm4: contributes to, IDA PMID:10770926; IDA PMID:12975364
- mcm6: contributes to, IDA PMID:10770926; IDA PMID:12975364; IBA
- mcm7 (DNA replication licensing factor Mcm7): contributes to, IDA PMID:10770926; IDA PMID:12975364

GO term: single-stranded 3'-5' DNA helicase activity
Catalysis of the reaction: ATP + H2O = ADP + phosphate, in the presence of single-stranded DNA; drives the unwinding of the DNA helix in the direction 3' to 5'.
Identifier: GO:1990518
Parent terms: is a single-stranded DNA helicase activity; is a 3'-5' DNA helicase activity
